Organism: Homo sapiens
Source: Enrichr library Disease Signatures from GEO down 2014
Set type: genes differentially expressed in disease samples or models against controls
Resource: http://www.ncbi.nlm.nih.gov/geo/

Genes (300):
NDUFB5, MYO1B, COG8, DENND11, RIT1, GPR155, RNF13, UACA, MECOM, UBE2D2, HSD17B8, RAD23B, DIP2B, TENT5C, CYP19A1, E4F1, MTRF1L, SRMS, PIN4, CRLF1, LOC100132004, C8orf76, RP1L1, PRIM1, KRTAP3-1,
TRIM38, NAV3, MDP1, TCTN3, SDF2L1, CENPH, ERICH6B, TMEM200A, GALR2, EFNA5, C11orf24, NUP37, NMUR2, SCN7A, SNHG1, HEATR6, CRABP1, CYP4F30P, HTR1B, PACS2, HLA-B, PSMA2, MED28, SAGE1, ENAM,
MPV17, N4BP2L2, FNDC3B, STK31, EPM2AIP1, TRIP12, THOC2, OTOP2, CRYL1, L1CAM, CHI3L2, HSPA1A, ERI1, NSD3, PCK1, GP9, CKAP2L, NFXL1, SLC30A10, EIF3K, PPARGC1B, FRS3, ST3GAL6, SETD2, MXD3,
KTN1, HK3, CX3CL1, LIN54, MBD6, PRKG2, KDM5B, LOC285628, RORC, HAUS5, PARD6A, MMP1, SYT12, PIKFYVE, CELA1, EEF1B2, SIRT2, SSBP4, PBXIP1, PAWR, SELENOW, ZNF552, NUMB, TARS1, NSRP1,
SEMA5B, EGFR, EARS2, FAM91A1, TMCC1, ZNF652, SPATA6, TMX4, AAK1, CLCN5, GTPBP4, ZNHIT6, SLC20A1, NDUFC2, UFM1, EXOC7, MBNL2, SEPTIN2, AP1S1, COA1, ZCCHC3, TECTA, IDS, PPM1F, ZNF423,
DPAGT1, SYT5, LRRC8B, SIPA1L2, RND2, ARHGAP45, MED11, NKX2-5, DDI1, IFNGR1, RPS6KA2, EPS8, PLA2G6, UPF1, TRIM59, MTDH, SCOC, SLC46A1, ARC, TRPC1, SUV39H1, HUS1, PARP1, ALPI, UBC,
HCFC1, BLOC1S2, RABEP1, TFPT, RFC3, DIRAS3, PTTG1, ALDH3A2, HMGA1, FOXN4, PRKCA, NGF, RAX, VIPAS39, TRIM29, IRF2BP1, STIL, HR, PSMA7, FNBP4, MAGI2, POMT2, MINDY4, SCLY, FBXO41,
SIX6, DYNC1H1, ZNF510, LGALS8, RND3, ZNF208, STYK1, ALG12, FAM187A, CP, CA8, H2AC12, GAL3ST2, SAMTOR, ACO2, PLCB4, LAMC1, GLUL, PRPSAP2, PDX1, MTF1, UCN3, GULP1, SEPTIN9, KLF10,
TAS2R41, TONSL, ARL5C, RPL29, SGSH, SLC39A9, SUMO1, DNAH8, ZFC3H1, CLEC4A, C2orf42, TTC32, TCEAL4, TRIM66, TNS1, CTDP1, CISD1, GLP1R, RNF215, ASB1, CSNK1G3, MTMR6, PEAR1, CA11, BAG1,
IKZF4, DYRK1B, KDM6B, MCAT, SLC44A4, RAB6B, RAI1, CCNF, RARRES2, TP53BP1, C11orf68, SOD3, UNC5A, BDKRB1, CFAP52, LGALS9B, PREPL, INTS6L, PTPRCAP, SNORD20, RIPK4, NDRG3, GMPS, ATP12A, ACTL6B,
JRKL, DEDD, OR2L3, FANCM, IMPA1, UBOX5, PRKRA, SPRY4, AKR7A2P1, RTN1, SACK1D, TCP11L2, NXPE4, UBLCP1, PMP2, CNTD1, CENPM, POU4F2, ZBTB41, PRKAR2A, COPS7B, TIPRL, AP1B1, SIRPA, NPC2,
ACAA2, TCOF1, CRTC2, PTTG2, CCL24, PELP1, RING1, POLR2L, HTR4, CAMSAP3, ESPL1, NDST1, CDCA2, GPX3, EEF1A2, OLFM1, NSD1, EIF2AK1, INSL5, FCGR1A, SLC46A3, LIPG, NUP210L, DYNC2LI1, CYP2S1

Gene set: Whipple's Disease GSE16180
Study: GSE16180
